ribosomal small subunit assembly
Candida parapsilosis CDC317, Gene Ontology annotations

The aggregation, arrangement and bonding together of constituent RNAs and proteins to form the small ribosomal subunit.

Identifier: GO:0000028
Parent terms: is a protein-RNA complex assembly; part of ribosome assembly; part of ribosomal small subunit biogenesis
Aspect: biological process
Evidence codes: IEA electronic annotation

Genes annotated directly (1):
- RPS28B (40S ribosomal protein eS28): acts upstream of or within, IEA
